# PPP1R3A

Organism: Homo sapiens
Source: miEAA, miRTarBase mature

microRNAs (1):
hsa-miR-148b-3p
